Disease: prion disease
Species: Xenopus laevis
Database: Alliance of Genome Resources disease annotations
Description: A brain disease that is characterized by brain damage resulting from the abnormal folding, clumping and accumulation of cellular proteins in the brain induced by prion proteins.
Identifier: DOID:649
Synonyms: Prion-Associated Disorders; prion disease pathway; prion diseases; Prion Induced Disorder; Prion-Induced Disorders; Prion Protein Disease
Parent terms: is a neurodegenerative disease; is a Central Nervous System Infections; is a brain disease
Child terms with annotated genes: fatal familial insomnia (4); Huntington's disease-like 1 (2); Creutzfeldt-Jakob disease (22); Gerstmann-Straussler-Scheinker syndrome (2); kuru (2)
Evidence codes: IEA electronic annotation

Associated genes (4):
- prnp.L (prion protein L homeolog): implicated via orthology, IEA based on PRNP (Hsa)
- prnp.S (prion protein S homeolog): implicated via orthology, IEA based on PRNP (Hsa)
- sod1.L (superoxide dismutase 1 L homeolog): implicated via orthology, IEA based on SOD1 (Hsa)
- sod1.S (superoxide dismutase 1 S homeolog): implicated via orthology, IEA based on SOD1 (Hsa)

Further genes annotated to more specific terms (20):
ywhag.L ptgs2.S stx1a.S serpina3.L stx1a.L mapt.S eif2ak2.L nefh.L ptgs2.L snca.S galc.L gucy1b1.S ptgs1.S mapt.L gucy1b1.L nefh.S nefl.S nefl.L snca.L ywhag.S
